TMEM170B
Homo sapiens, miEAA, NPInter mature

microRNAs (16):
- hsa-miR-1271-5p
- hsa-miR-27a-3p
- hsa-miR-96-3p
- hsa-miR-4735-3p
- hsa-miR-130b-3p
- hsa-miR-18b-3p
- hsa-miR-301a-3p
- hsa-miR-578
- hsa-miR-18a-3p
- hsa-miR-27b-3p
- hsa-miR-301b-3p
- hsa-miR-4295
- hsa-miR-3666
- hsa-miR-130a-3p
- hsa-miR-454-3p
- hsa-miR-182-3p
